Organism: Candida parapsilosis CDC317
Source: Gene Ontology annotations
Aspect: biological process
Evidence codes: IEA electronic annotation

Genes annotated directly (1):
- CPAR2_802120 (uncharacterized protein): acts upstream of or within, IEA

GO term: actin filament severing
The process in which an actin filament is broken down into smaller filaments.
Identifier: GO:0051014
Synonyms: F-actin severing
Parent terms: is a actin filament-based process
